Organism: Homo sapiens
Source: Harmonizome dataset HPA Tissue Gene Expression Profiles
Set type: tissue
Association: gene-tissue associations by differential expression of gene across tissues
Measurement: gene expression by RNA-seq

High expression (891):
CREB3L4, GLO1, RLN1, RDH11, STEAP2, SLC30A4, ZNF613, SLC45A3, DMXL1, TGM4, KLK2, PAK1IP1, ACP3, RFPL2, ATP2C1, RFPL3S, H4C8, TXNDC16, NCAPD3, AMD1, KLK3, NKX3-1, POTEI, ZNF615, CHRNA2,
ZNF649, NEFH, ZNF432, MEAF6, KLK4, POTEJ, ZNF350, CCDC183, GLRX2, GLMP, PMEPA1, OAZ3, NLRP9, RWDD2A, SPATC1L, CDK19, ANO7, MYH3, CDH26, VWA1, OR51E2, AGAP7P, ELK4, H2BC21, DHRS7,
H4C15, HMG20B, H2BC18, H4C5, C19orf48P, GCNT2, TDRD1, PRIM2, ACSL3, POTEF, CPNE4, MESP1, PEX10, CFAP69, LRRC24, ERGIC1, COL9A1, H2AC6, H2BC5, MSMB, TRNT1, CCDC159, RFPL1, GUCY2D, ABCC4,
RHBDD3, H2AJ, SPON2, STRA13, H2AC8, SLC39A6, H4C14, PM20D2, ALOX15B, TIGD6, PICK1, PHOSPHO2, PIGM, ACLY, CBFA2T2, PGM3, SLC16A8, C8orf82, NPDC1, TRPM8, ZNF491, GLB1L3, WNT5B, HSF4, ASTN2,
SMS, USP9Y, ABCC11, PRDM8, TBL1Y, H4C16, TESK2, SHROOM1, H2BC11, PLPP6, DNAH8, CPLX3, LRRC14, H2AC19, H2AC18, ORC5, CFAP97D1, NIPAL3, ITGA8, H2BC4, PDE5A, TMSB15A, STEAP1, TAF7L, EYA1,
SLC15A2, ZNF414, MON1B, LMAN1L, NME4, SLC35E1, H2AC7, SLC14A1, ADRA1D, GCNT2P1, OR51E1, USP17L2, ACACA, SLC2A12, H2BC12, ZNF827, THOP1, FAAH, C20orf144, TRMT61A, GOLGB1, NPY, C22orf42, TRAPPC13, ALDH1A3,
NPPC, PPP1R3D, IRX4, ZNF444, CRISPLD1, ACTL10, HOXB13, NME3, SLC2A10, GLIS1, SEC22C, BMPR1B, TTC6, FBXL8, PLPP5, SRRM5, TMEFF2, MRPS26, THUMPD1, RIPPLY3, H2BC8, ZFTRAF1, ACSM1, HERC3, ENDOD1,
RCAN3, H2BC7, EBF4, DPY19L3, HES1, CPLX4, ZNF816, SYCE1L, TFPT, PLA2G4D, SERHL2, PLPP1, ZNF614, GSTT1, ST20-AS1, SLC35F4, LYSET, LRRC26, FBXO25, VMAC, ARHGAP6, LY6G6D, SPOCK3, GK5, COL13A1,
RAB40AL, PDE9A, NAP1L6P, OPRK1, NEU3, KMT5A, UPK3A, SETD6, GATA2, GJC3, PABPC1L2B, ARTN, ZBTB45, TGFB2, EME2, APOL4, PTCD1, ARG2, GTF3C6, ITIH6, ALX4, PNPLA7, TMEM121B, PAK4, ADAM21,
RAB6C, PABPC1L2A, ZNF692, BEND4, PEX13, NDRG1, GTF3C1, ZNF576, GABRG3, SPDEF, AGBL1, TMEM223, LDLRAD4, CPAMD8, EIF2B4, ACP6, HMGXB3, MYBPH, ZBTB42, ANKRD37, RPE65, FBXL9P, GUCY1A1, CAB39L, CKB,
ACAD8, SGSM2, ZNF765, ZNF841, ZNF577, QPCTL, GCSAML, PNKD, CDH7, HLCS, FAM221B, SYT7, ANKRD24, CDH10, PPP3CA, SC5D, MTHFD2L, BBS4, COCH, TRIM72, APOF, FLNB, NUMA1, YIPF1, KDM4B,
CUX2, ZNF428, DLX1, EXOC7, SEC11C, EFCAB12, STAC, SALL4, C7orf25, KIF7, NDRG3, RAB4A, H2AC20, NEB, CHRM1, DNASE2B, MKX, MYBPC2, CLGN, CHRND, CHRNG, PDE11A, PRRX2, CDYL2, FAM135A,
TULP1, KIF5C, RNF215, HHIPL2, ANKH, NUDT10, COG3, JUNB, SLC25A16, ODR4, PRKG2, ZNF813, SCARB2, SCUBE2, ATP6V1G1, CYP3A43, NHLRC2, RECQL4, TMEM141, SYNE4, TMOD4, COL2A1, POLN, PIGX, PAGE4,
CDAN1, MYF6, TCEAL3, ZNF563, FOLH1, ZNF473, H3C4, CPA6, CREB3, JUN, ZNF75D, SLC26A5, H1-2, RDH16, NWD1, ZNF580, PPP1R27, LINC02875, SPDYA, TMEM87A, DNAJC3, TRIM68, TSEN34, HECTD2, GOLPH3,
ARRDC1-AS1, CLCC1, ZNF180, NECAB3, CCDC136, FASN, CFC1B, PLD6, CPE, HOXA13, PRKAG3, KLHL40, C19orf18, ZNF789, EMILIN3, SIRAL2, STAC3, ANKRD34A, GGPS1, NISCH, DDIT4L, EPHA3, BCAM, MYBPC1, SMTN,
AJM1, P2RX2, SELENOS, PDIA3, AGTRAP, ISL1, CFC1, KLC2, DHX29, CACNG4, IER2, ZNF778, MYL11, DBI, SEC14L2, CNTNAP2, CNTD1, SORD, TTC21B, WNT6, PATE2, MYH2, BRD3, SLC39A2, ZSCAN1,
RABEP2, UNC45A, ANKRD23, STEAP1B, JAKMIP3, ALKBH3, GNRH2, CA3, SRMS, TMEM178A, TNNI1, AADAT, LRRC75B, PTN, LINC02897, SLC22A17, USP43, RNF185, ZNF239, NFYB, NUDT11, WDR18, ERLEC1, BMPER, FZD7,
FAM218A, MYOZ3, PHLDB3, EIF2AK4, MYH1, ARMCX5, GREB1, NOX5, GLB1L2, PPM1H, PAGR1, SFTPA2, CACNA1S, SLC30A5, GRID2IP, ZNF875, SHISA9, TNNC2, CDC73, ENPP5, MIF, RNF32-DT, LRTM1, ARFIP2, IFT57,
CCDC125, ZNF112, TAFA1, GRIN3A, CLUL1, LINC02899, OSTN, LRRC9, RANBP3L, TAS2R19, PCARE, DLK2, ARFGAP3, MRPL55, FOXI1, EML5, SNRNP70, MYOZ1, FOXA1, TEKT5, SAMD11, RAB3B, ZNF771, MYOT, CANT1,
CACNG1, TUBGCP5, GNG10, SIX5, C1orf56, CLEC3A, DACT2, KCNA7, ELOVL5, ATP2A1, RAB40A, FRA10AC1, KLHL41, CEBPZOS, COL7A1, DHRS13, TMEM254, GDF7, JAKMIP1, SGSH, SELE, TMEM134, NAAA, UNKL, COPG1,
TSLP, PSMG4, CHRNA1, SPIN3, SHISA6, STARD3NL, AMOTL1, SIX2, PDZRN4, RAB13, SMOC1, VPS54, FAM241B, ERVV-1, NKPD1, ABHD16B, ZNF532, TMSB4Y, KCNAB1, SYT16, KRTAP5-9, SEC16A, KCNH6, YJEFN3, LTBP4,
CPLX1, FAT3, MAGEH1, RLN2, MZT2A, AFF3, TBX22, PROB1, TOMM20L, CHD3, TBC1D3C, AZGP1, PHF21B, CLVS2, TMEM121, ARL1, CDH15, TNNT1, INSYN2A, RNF112, CLHC1, PDIA5, PSMA2, MAB21L1, E4F1,
FLYWCH2, RASL12, SEMA3C, LTN1, TMEM79, CCDC154, SMTNL1, TUSC1, CCDC57, SLC7A3, EPB41L4A-AS2, MYH8, TSTD1, LRRC14B, ARHGEF37, TMC3, XIRP2, MYOZ2, KL, EZHIP, SLC26A4, GNMT, TMPRSS2, CTBS, FGFBP3,
DEUP1, HNRNPCL1, NTNG2, SPOP, LINC02872, DCXR, SMAD9, IRF2BPL, MIOS, COL9A2, P3H2, MYH6, PSCA, FOXD3, TMEM268, SIX1, GAD2, CFAP298, COL16A1, FAM111A, OTX1, HINT3, UFL1, ZNF311, MAGEF1,
LUZP2, FBXO40, CCDC86, FAAP20, TTC12, ZNF282, RAB1B, AMACR, GALNT7, ST8SIA6, TBX1, ZNF589, SLC1A5, NXPH4, TTN, ZFHX3, SANBR, IGFBP6, NIPA1, PIN4, DEGS1, ZNF233, PDLIM7, SIM2, METTL27,
CCDC122, CCK, MIA3, TBX4, CAVIN4, CSTF3, NOL3, HS3ST4, SLCO5A1, PPDPF, INHBC, SPCS2, FAN1, PRRT3, XYLT2, LINC03042, PRECSIT, CADM4, TGFB3, GLYATL1, ZNF747, C5orf34, SRRM1, TSC22D1, SAXO1,
SOCS2, DISP3, WDR7, MCCC2, IL17RC, GCAT, ARFGEF3, HOOK3, DCAF12L2, CT62, ISL2, CEP15, TWIST2, TRPV6, POLR3E, SCAND3, CD46, SPESP1, RPS4Y1, SCX, KCNN2, ADAMTSL1, JSRP1, CDC42EP3, C10orf71,
MRPS23, PTP4A3, MYOM2, ELOVL7, UNC45B, CRELD1, ZNF502, PYGM, MYH7B, ANKRD10, CCNG2, POP7, PCP4, SPMIP5, PROK1, MIMS2, HOXD11, TEX14, NAPA, MTA1, PAX3, TCAP, SLC25A21-AS1, MPC2, PPP1R7,
SLC39A10, GALNTL6, GNRH1, LPAR3, TDRKH, STYXL2, NANS, VGLL2, GMPR, ADGRA2, TMEM80, CSRP3, LIG3, BMPR1A, GPM6B, VSTM2A, NRAP, CITED1, DSTN, ADPRM, LONP2, MYADML2, C1QTNF9B, GNG4, HEBP2,
ZNF559-ZNF177, C1orf105, UQCC3, CNTN3, PTMS, RBFOX3, SH3GLB2, BEST3, JPT2, TECRL, RPTOR, KBTBD13, BCL2L2, EEF2K, SELENOM, POLI, FRMPD4, DHTKD1, PRKD1, BPIFB2, DPH1, NRBP2, RAB27B, MYDGF, CDC42EP5,
MESP2, KCTD18, TRPC4, ZG16B, TMEM220, LRRC39, ZNF860, IGHMBP2, PCDH8, MRPL32, FEV, WNK4, MAGED2, CASQ1, MYL2, R3HDM2, TERF1, MYLK2, LRCH2, MYH7, NLGN4Y, SLC25A27, PCDH10, MRPL57, CEND1,
PYROXD2, RPL3L, TAS2R43, LSM11, MYPN, SRSF6, ZNF417, ZNF846, CENPN, FHOD3, TRIM54, HEXB, TMEM182, PSEN2, PEX6, TUT7, PIN1, CALML6, CYB561, RNF41, DUSP13B, NAP1L2, PHLDA2, LRRC3C, CCDC186,
CABP4, TBC1D8, TENM1, ZNF501, ZNF697, TMEM200B, COX6A2, TDRD6, CYP39A1, NBL1, ADAM22, SOAT1, SLC35E3, ZNF552, LMOD2, ATP7A, DPYSL4, ZNF782, TBX3, HRC, USP14, H1-0, GCNT7, INHBB, TBC1D3H,
SLCO1B3, DNAAF10, ZNF341, PIGH, RAPSN, LRP3, SPAG6, SOD3, UBE2Q2, GRIK1, MOG, EVX1, HOXD13, TMEM187, APOBEC2, DPP4, PTOV1, POMT1, NMRK2, CCN3, EXOC3-AS1, GRHL2, MLPH, XIRP1, ZNF385C,
TXNDC15, TNNC1, PRRT2, CSAD, MPP2, CLCN1, DKFZP434E1119, ZNF385B, WFDC1, RORB, SLC36A2, VEGFA, HAPLN2, SPOCK1, MBLAC1, MALT1, PDAP1, FAM185A, CAV3, COQ8B, CACNA1H, KREMEN2, TTC32, INSIG1, FAM9B,
SCMH1, SH3BGR, RASD2, PEX11A, SP5, COPRS, TRIT1, NEK5, RFX4, FOXD2, BMI1, PLA2G12A, ACER1, MYO18B, NELL1, SYCP2L

Low expression (94):
- BAALC (BAALC binder of MAP3K1 and KLF4)
- TUBB1 (tubulin beta 1 class VI)
- ITIH1 (inter-alpha-trypsin inhibitor heavy chain 1)
- LOXHD1 (lipoxygenase homology PLAT domains 1)
- IL12RB2 (interleukin 12 receptor subunit beta 2)
- LRRTM2 (leucine rich repeat transmembrane neuronal 2)
- CFHR3 (complement factor H related 3)
- PRSS36 (serine protease 36)
- SLC10A1 (solute carrier family 10 member 1)
- PTGIR (prostaglandin I2 receptor)
- RAB4B-EGLN2 (RAB4B-EGLN2 readthrough (NMD candidate))
- SEC14L4 (SEC14 like lipid binding 4)
- C16orf95 (chromosome 16 open reading frame 95)
- HRK (harakiri, BCL2 interacting protein)
- IGSF10 (immunoglobulin superfamily member 10)
- SGK1 (serum/glucocorticoid regulated kinase 1)
- H2AB2 (H2A.B variant histone 2)
- DOT1L (DOT1 like histone lysine methyltransferase)
- KIR2DL3 (killer cell immunoglobulin like receptor, two Ig domains and long cytoplasmic tail 3)
- LVRN (laeverin)
- KIR3DL2 (killer cell immunoglobulin like receptor, three Ig domains and long cytoplasmic tail 2)
- SHMT2 (serine hydroxymethyltransferase 2)
- OPN3 (opsin 3)
- CHST13 (carbohydrate sulfotransferase 13)
- HMOX1 (heme oxygenase 1)
- GPR19 (G protein-coupled receptor 19)
- CHRM4 (cholinergic receptor muscarinic 4)
- SSH2 (slingshot protein phosphatase 2)
- CIMAP2 (ciliary microtubule associated protein 2)
- TMEM63C (transmembrane protein 63C)
- CACNA1E (calcium voltage-gated channel subunit alpha1 E)
- FOLR3 (folate receptor gamma)
- ZDHHC19 (zDHHC palmitoyltransferase 19)
- TAC3 (tachykinin precursor 3)
- GRID2 (glutamate ionotropic receptor delta type subunit 2)
- CATSPER1 (cation channel sperm associated 1)
- H2AB3 (H2A.B variant histone 3)
- SLC6A12 (solute carrier family 6 member 12)
- CLDN20 (claudin 20)
- G6PC2 (glucose-6-phosphatase catalytic subunit 2)
- RPA4 (replication protein A4)
- NLRC4 (NLR family CARD domain containing 4)
- SLC7A5 (solute carrier family 7 member 5)
- SLC25A19 (solute carrier family 25 member 19)
- ATP11A (ATPase phospholipid transporting 11A)
- TSPEAR (thrombospondin type laminin G domain and EAR repeats)
- AUNIP (aurora kinase A and ninein interacting protein)
- FDCSP (follicular dendritic cell secreted protein)
- SPRED3 (sprouty related EVH1 domain containing 3)
- COMMD9 (COMM domain containing 9)
- CXorf58 (chromosome X open reading frame 58)
- C4BPB (complement component 4 binding protein beta)
- SLC13A5 (solute carrier family 13 member 5)
- SH2D1B (SH2 domain containing 1B)
- SLC31A2 (solute carrier family 31 member 2)
- RUBCN (rubicon autophagy regulator)
- GSK3B (glycogen synthase kinase 3 beta)
- IFI27 (interferon alpha inducible protein 27)
- C4orf33 (chromosome 4 open reading frame 33)
- CFAP95 (cilia and flagella associated protein 95)
- CRB2 (crumbs cell polarity complex component 2)
- CERK (ceramide kinase)
- CLEC2L (C-type lectin domain family 2 member L)
- TFRC (transferrin receptor)
- RHEBL1 (RHEB like 1)
- NXF3 (nuclear RNA export factor 3)
- CD55 (CD55 molecule (Cromer blood group))
- LIPN (lipase family member N)
- PPP1R16B (protein phosphatase 1 regulatory subunit 16B)
- DNAJC15 (DnaJ heat shock protein family (Hsp40) member C15)
- NPB (neuropeptide B)
- FPR2 (formyl peptide receptor 2)
- EFTUD2 (elongation factor Tu GTP binding domain containing 2)
- SH2D4B (SH2 domain containing 4B)
- TM4SF4 (transmembrane 4 L six family member 4)
- PPIF (peptidylprolyl isomerase F)
- IMMT (inner membrane mitochondrial protein)
- ZHX1-C8orf76 (ZHX1-C8orf76 readthrough)
- USP9X (ubiquitin specific peptidase 9 X-linked)
- PATL1 (PAT1 homolog 1, processing body mRNA decay factor)
- GNAT2 (G protein subunit alpha transducin 2)
- SLCO4C1 (solute carrier organic anion transporter family member 4C1)
- MS4A6E (membrane spanning 4-domains A6E)
- CCL17 (C-C motif chemokine ligand 17)
- NOCT (nocturnin)
- MAP1LC3C (microtubule associated protein 1 light chain 3 gamma)
- LARP1 (La ribonucleoprotein 1, translational regulator)
- CDK16 (cyclin dependent kinase 16)
- SMIM12 (small integral membrane protein 12)
- CDV3 (CDV3 homolog)
- SH3KBP1 (SH3 domain containing kinase binding protein 1)
- CTSC (cathepsin C)
- LINC03040 (long independently transcribed non-coding RNA 3040)
- GP5 (glycoprotein V platelet)

Gene set: prostate
A firm partly muscular partly glandular body that is situated about the base of the mammalian male urethra and secretes an alkaline viscid fluid which is a major constituent of the ejaculatory fluid. (BRENDA Tissue and Enzyme Source Ontology, BTO_0001129)
